Organism: Mus musculus
Source: Alliance of Genome Resources curated wild-type expression
Aspect: anatomical structure

Genes expressed here (11):
- Adam12 (ADAM metallopeptidase domain 12): (TS23, RNA in situ) PMID:21267068
- Barx1 (BarH-like homeobox 1): (TS25, RT-PCR) PMID:26057579
- Dact1 (dishevelled-binding antagonist of beta-catenin 1): (TS23, RNA in situ) PMID:21267068
- Isl1 (ISL1 transcription factor, LIM/homeodomain): (TS25, RT-PCR) PMID:26057579
- Itpk1 (inositol 1,3,4-triphosphate 5/6 kinase): (TS23, RNA in situ) PMID:21267068
- Muc16 (mucin 16): (TS23, RNA in situ) PMID:21267068
- Nkx3-2 (NK3 homeobox 2): (TS25, RT-PCR) PMID:26057579
- Pitx2 (paired-like homeodomain transcription factor 2): (TS25, RT-PCR) PMID:26057579
- Podn (podocan): (TS23, RNA in situ) PMID:21267068
- Tbx18 (T-box18): (TS25, RT-PCR) PMID:26057579
- Wnt3a (WNT family member 3A): (TS19, RNA in situ) PMID:18364260

Further genes annotated to more specific terms (2):
Popdc2 Wt1

Structure: midgut loop mesentery
Identifier: EMAPA:17039
Parent terms: part of midgut loop
Child terms with annotated genes: midgut loop dorsal mesentery (2)
